Organism: Homo sapiens
Source: Enrichr library Virus-Host PPI P-HIPSTer 2020
Set type: human proteins that interact, or are predicted to interact, with a virus or viral protein
Resource: http://phipster.org/

Genes (9):
- ATM (ATM serine/threonine kinase)
- B2M (beta-2-microglobulin)
- CD55 (CD55 molecule (Cromer blood group))
- CXADR (CXADR cell adhesion molecule)
- GRB2 (growth factor receptor bound protein 2)
- SRC (SRC proto-oncogene, non-receptor tyrosine kinase)
- STAT1 (signal transducer and activator of transcription 1)
- STAT3 (signal transducer and activator of transcription 3)
- TUBB (tubulin beta class I)

Gene set: Echovirus E7 VP4
